# regulation of T cell mediated immune response to tumor cell (GO:0002840)

Organism: Homo sapiens
Source: miEAA, GO Annotations indirect mature

microRNAs (169):
hsa-let-7a-2-3p, hsa-let-7b-5p, hsa-let-7e-5p, hsa-let-7g-3p, hsa-let-7g-5p, hsa-miR-100-5p, hsa-miR-106a-3p, hsa-miR-106a-5p, hsa-miR-106b-5p, hsa-miR-1179, hsa-miR-1183, hsa-miR-1200, hsa-miR-122-3p, hsa-miR-1236-3p, hsa-miR-1237-3p, hsa-miR-1247-3p, hsa-miR-1248, hsa-miR-1281, hsa-miR-129-5p, hsa-miR-1304-3p, hsa-miR-1307-3p, hsa-miR-141-5p, hsa-miR-142-3p, hsa-miR-148a-3p, hsa-miR-148b-3p,
hsa-miR-150-5p, hsa-miR-153-3p, hsa-miR-17-5p, hsa-miR-181b-5p, hsa-miR-181d-5p, hsa-miR-186-3p, hsa-miR-18a-3p, hsa-miR-191-3p, hsa-miR-1911-3p, hsa-miR-1913, hsa-miR-193a-3p, hsa-miR-193b-3p, hsa-miR-1976, hsa-miR-200a-3p, hsa-miR-205-5p, hsa-miR-20a-5p, hsa-miR-20b-5p, hsa-miR-21-5p, hsa-miR-212-5p, hsa-miR-218-5p, hsa-miR-219a-1-3p, hsa-miR-22-3p, hsa-miR-26b-5p, hsa-miR-302a-3p, hsa-miR-302b-3p,
hsa-miR-302b-5p, hsa-miR-302c-3p, hsa-miR-302d-3p, hsa-miR-302d-5p, hsa-miR-302e, hsa-miR-3152-3p, hsa-miR-3174, hsa-miR-3177-5p, hsa-miR-320a-3p, hsa-miR-324-3p, hsa-miR-328-3p, hsa-miR-34a-5p, hsa-miR-3677-5p, hsa-miR-3680-3p, hsa-miR-372-3p, hsa-miR-373-3p, hsa-miR-374c-3p, hsa-miR-4252, hsa-miR-4275, hsa-miR-4284, hsa-miR-4324, hsa-miR-4424, hsa-miR-4433b-3p, hsa-miR-4436a, hsa-miR-4460,
hsa-miR-4485-5p, hsa-miR-4509, hsa-miR-450b-5p, hsa-miR-452-3p, hsa-miR-4638-5p, hsa-miR-4645-5p, hsa-miR-4668-5p, hsa-miR-4673, hsa-miR-4682, hsa-miR-4691-5p, hsa-miR-4699-3p, hsa-miR-4707-3p, hsa-miR-4722-3p, hsa-miR-4727-3p, hsa-miR-4731-5p, hsa-miR-4733-3p, hsa-miR-4742-5p, hsa-miR-4744, hsa-miR-4757-5p, hsa-miR-4772-3p, hsa-miR-4778-3p, hsa-miR-4793-5p, hsa-miR-4798-5p, hsa-miR-5000-3p, hsa-miR-507,
hsa-miR-5089-5p, hsa-miR-512-3p, hsa-miR-5193, hsa-miR-5196-3p, hsa-miR-519d-3p, hsa-miR-520a-3p, hsa-miR-520b-3p, hsa-miR-520c-3p, hsa-miR-520d-3p, hsa-miR-520e-3p, hsa-miR-520g-3p, hsa-miR-520h, hsa-miR-526b-3p, hsa-miR-544b, hsa-miR-548a-3p, hsa-miR-548ae-3p, hsa-miR-548ah-3p, hsa-miR-548aj-3p, hsa-miR-548am-3p, hsa-miR-548aq-3p, hsa-miR-548ar-3p, hsa-miR-548av-3p, hsa-miR-548az-3p, hsa-miR-548e-3p, hsa-miR-548f-3p,
hsa-miR-548j-3p, hsa-miR-548u, hsa-miR-548x-3p, hsa-miR-557, hsa-miR-5589-5p, hsa-miR-571, hsa-miR-595, hsa-miR-6072, hsa-miR-619-5p, hsa-miR-642a-3p, hsa-miR-642b-3p, hsa-miR-648, hsa-miR-6506-5p, hsa-miR-6515-3p, hsa-miR-652-3p, hsa-miR-660-3p, hsa-miR-670-3p, hsa-miR-6727-3p, hsa-miR-6741-3p, hsa-miR-6744-3p, hsa-miR-6747-3p, hsa-miR-6749-3p, hsa-miR-6753-5p, hsa-miR-6778-3p, hsa-miR-6790-3p,
hsa-miR-6791-3p, hsa-miR-6792-3p, hsa-miR-6798-5p, hsa-miR-6807-5p, hsa-miR-6809-5p, hsa-miR-6821-3p, hsa-miR-6829-3p, hsa-miR-6868-3p, hsa-miR-6870-3p, hsa-miR-6878-3p, hsa-miR-6881-3p, hsa-miR-6890-3p, hsa-miR-6891-3p, hsa-miR-7161-5p, hsa-miR-8084, hsa-miR-877-3p, hsa-miR-891b, hsa-miR-92a-3p, hsa-miR-93-5p
